Organism: Homo sapiens
Source: miEAA, miRTarBase mature

microRNAs (1):
- hsa-miR-23a-3p

microRNA set: MYH1
